Organism: Caenorhabditis elegans
Source: WormEnrichr library Anatomic Associations WormBase 2018
Set type: genes associated with an anatomical structure

Genes (100):
arr-1, arrd-17, arrd-4, asna-1, bra-1, C33A12.4, C39D10.5, cam-1, cank-26, ceh-13, clc-6, cng-2, cnx-1, dac-1, daf-22, daf-25, daf-28, daf-37, daf-38, dop-3, dyf-11, dyf-2, dyf-3, eat-4, egl-4,
elpc-1, elpc-3, eri-6, eri-7, flp-13, flp-21, gcy-27, glp-1, gpa-14, gpa-15, hlh-29, ida-1, ift-81, ins-22, ins-5, ins-7, inx-18, inx-19, jbts-14, K07C11.10, kin-29, kvs-1, lite-1, maph-9, mapk-15,
mir-124, mks-5, mls-2, myrf-1, nlp-10, nlp-14, nlp-57, nlp-8, nphp-1, nphp-4, npr-22, npr-5, odr-4, odr-8, osm-3, osm-9, pdf-1, peli-1, pkc-2, pnc-1, R102.2, rgs-3, selt-1.1, sgk-1, snet-1,
snf-5, sod-5, sox-3, sra-9, srbc-64, srbc-66, srd-23, srg-41, tax-2, tax-6, tbb-4, trak-1, trpa-1, ttbk-3, ttbk-6, ttx-3, ttx-7, tub-1, tyra-3, unc-103, unc-36, wrk-1, Y55D5A.1, zig-4, zig-5

Set: ASKR(WBbt:0003883)
